# hydroxyacid-oxoacid transhydrogenase activity

Organism: Xenopus tropicalis
Source: Gene Ontology annotations
Aspect: molecular function
Evidence codes: IEA electronic annotation; ISS sequence or structural similarity

Catalysis of the reaction: (S)-3-hydroxybutanoate + 2-oxoglutarate = acetoacetate + (R)-2-hydroxyglutarate.

Genes annotated directly (1):
- adhfe1 (alcohol dehydrogenase, iron containing 1): enables, IEA; ISS

Identifier: GO:0047988
Parent terms: is a oxidoreductase activity, acting on CH-OH group of donors
